# MYT1L (myelin transcription factor 1 like)

Organism: Homo sapiens
Source: ChEA3 tissue library, skin
Content: genes co-expressed with the factor in samples of this tissue

Co-expressed genes (300):
HAMP SLC26A8 FRRS1L NLRP12 AC110926.4 CEACAM22P CTD-2521M24.4 TCF23 MEFV SULT2A1 CFAP97D1 NPFFR1 LILRA2 ZNF713 SPIB FCAR PSPN CCDC198 SLC36A2 TMEM266 NCMAP SVOP CLNK AC016712.1 ATP1A4
CYP3A43 RP11-229P13.2 TMEM105 FCRL2 BEND2 BCL2L15 RPS6P20 CYP1A2 ZNF556 ABHD1 PTCHD1 MRPS17P1 SCIMP ZNF835 C5AR2 CTC-281F24.3 KCNG4 AC156455.2 KCTD19 RP11-566K19.12 SAG TPTE2P2 AC111200.2 CDH17 ASB18
PDCD6IPP2 USHBP1 CDC20B LINC03042 CTRC WDR31 AP006285.1 AP006285.2 AMD1P4 MOBP MSANTD1 KCNA7 MORN3 TTC16 CRX RHBG PRR19 ZNF382 ADGRD2 CIROZ RP11-307A17.2 HCAR1 STMND1 PDE4C TRIM73
SLC11A1 FFAR4 KCNK3 ZIM3 WNT9B DGKB CA5A CATSPERG PPP5D1P CABP4 IL12RB1 RP11-586D19.1 F2RL3 ACOXL ZBTB8B RP11-58E21.1 SCN3B RP11-809N15.3 SLC13A5 GP2 YWHAQP5 AGBL4 RP11-153I24.5 SIGLEC11 RP11-77H9.1
RP11-804M7.1 AC073065.3 HMGB1P39 Z97634.3 LRRD1 BNIP3P28 OR51E2 TMEM213 IZUMO2 SLC19A4P ZNF665 PTGES3L PLEKHD1 FAM9B CATIP POLN ZNF843 CMB9-22P13.1 NOS2P3 ANKRD62 TERB1 LGSN ZNF785 RBM22P2 CFAP74
A1BG C2orf81 PRAM1 SLC28A2 KIF6 AC010886.2 MTCO1P25 VSIG1 TMEM78 LRRC74B RP11-124D2.7 MYCBPAP SMIM31 RP11-15G8.1 MDS2 PRND ZNF620 ZNF674 HSD17B13 SCN11A DAND5 KLB STRC CDH7 NUGGC
MKRN9P ZNF554 CTC-543D15.1 MTND4P30 ZNF385C RP11-310N16.1 IYD RP5-1000K24.2 SPMIP5 ACBD7 AGXT SYT5 POU5F1B FAM227A SV2C SH2D6 RP11-169L17.3 KBTBD12 MAST1 KIR3DX1 SLC52A1 WDR97 ABCC6 CTB-134H23.3 DACT3
AC009967.3 CCDC62 TSLIG3C HAP1 NWD1 RP11-624J6.2 TLR10 RP13-130D24.1 ZNF969P TMEM130 CHRNA7 IAPP PDZD7 AARD GSTT4 TMPRSS11BNL TMEM191C DNAJC5B ACSL6 RPLP0P2 PDE6B RP11-44F14.1 RP11-74M13.4 OTUD6A AC019109.1
DFFB RP11-333E13.4 CHST6 MRLN AC005176.2 CHRNB4 BNIP3P37 ZNF793 TBXA2R SNTG1 CIBAR1P2 CTB-167G5.6 RSPH10B2 ADAM29 PRR27 ARL11 AC063976.7 WBP2NL HMGB1P8 TLL2 IZUMO1 TAS2R4 CREG2 VENTX RP11-583F2.1
DRAXIN ACTG1P9 OLA1P2 TLCD3B CDHR4 PRSS40A C1orf167 ADRA1A ZNF383 MINAR2 LRTOMT SYNPO2L RP11-362F19.2 ATP6V0D2 CTD-2542C24.2 CTCFL PLA2G2C GFI1B MPIG6B GOLGA6L22 ST8SIA5 ST18 FAM153CP RP11-346I3.2 MRO
CFAP92 FBXW10 ZNF396 DMBT1L1 CYP17A1 ADGRG2 KLF2P4 DHODH ONECUT3 LILRA6 RP11-270M14.1 CCDC27 LY9 MTFMT NR1I3 KLRK1 SPIRE2 XKR5 ZNF774 AC008132.13 RP11-208P4.1 LDHBP1 RP11-820K3.3 MED15P9 FBXO24
RP11-1016B18.1 SRARP CCDC158 C2orf92 CTC-539A10.7 PINLYP GEMIN6 PCDHGA8 SLA2 ZFR2 GRM6 P2RX5-TAX1BP3 CASP16P NAP1L6P NMNAT1 KCNE1 CDH18 CCNB3P1 EXD1 FBXW12 VENTXP4 RP11-286N22.8 RP11-231P20.2 CSTL1 HRH4
